Amebic colitis
Homo sapiens, DisGeNET, all sources

UMLS: C0013370
Class: Disease or Syndrome

Score below 0.1, mostly text-mined (49):
LEPR, IL4, MUC2, PIK3CA, PIK3CB, PIK3CD, PIK3CG, TNF, MYDGF, IL25, AMH, CASP1, COL3A1, FN1, CBLIF, HLA-DRB1, HMGB1, IFNG, IL1A, IL1B, CXCL8, CXCR2, IL17A, LAMA2, MEIS2,
MEOX2, MIF, PITX2, MAPK8, PTPN11, REG1A, RELA, S100A8, S100A9, SPP1, STAT3, SYT1, TFAP2B, NR2E1, CCR9, MMRN1, ZFPM2, NOX1, AGO2, DCLRE1C, GORASP1, WNK1, ZC3H12A, RBM45
